Gene set: PMC10743660__F7
Species: Homo sapiens
Database: Harmonizome dataset PFOCR Pathway Figure Associations 2024
Description: Inhibition of stemness by PTs (Pathway Figure Optical Character Recognition, )
Study: PMC10743660
Link: https://pfocr.wikipathways.org/figures/PMC10743660__F7.html
Set type: pathway
Association: protein-pathway associations extracted from figures in published literature
Measurement: association by literature curation

Genes (16):
- NANOG (Nanog homeobox)
- ALDH1A1 (aldehyde dehydrogenase 1 family member A1)
- PDK1 (pyruvate dehydrogenase kinase 1)
- STAT3 (signal transducer and activator of transcription 3)
- SKP1 (S-phase kinase associated protein 1)
- JAK2 (Janus kinase 2)
- STRA6 (signaling receptor and transporter of retinol STRA6)
- APC (APC regulator of Wnt signaling pathway)
- RBX1 (ring-box 1)
- CTNNB1 (catenin beta 1)
- EGFR (epidermal growth factor receptor)
- RARA (retinoic acid receptor alpha)
- CUL1 (cullin 1)
- EGF (epidermal growth factor)
- SKP2 (S-phase kinase associated protein 2)
- SOX2 (SRY-box transcription factor 2)
